mmu-miR-216a-5p
Mus musculus, DIANA-TarBase v9

Targets supported by HITS-CLIP (2):
- Fkbp9 (FK506 binding protein 9)
- Alox12b (arachidonate 12-lipoxygenase, 12R type)
